Nucleus of the solitary tract, lateral part
Mus musculus (genes given as human orthologs), Harmonizome dataset Allen Brain Atlas Adult Mouse Brain Tissue Gene Expression Profiles

Set type: tissue
Association: gene-tissue associations by differential expression of gene across tissues
Measurement: gene expression by in situ hybridization

High expression (361):
NRL, CFDP1, SLC25A40, ASB12, CREB3L2, TYMS, SFMBT1, CHRNB1, DMXL1, UBE2R2, PLEKHN1, MGRN1, KCNJ1, COMTD1, TRIM72, MRPL9, ING1, OSBPL1A, STAB2, LIN54, FARSB, HAAO, SCG5, ASAH1, ADAM32,
BICDL1, BHMT2, PNMA8B, GALNT12, SLC6A16, FUCA2, DMGDH, SUMO3, GPATCH11, ATG14, MVD, KLF1, LSP1, MTO1, TSC1, GPX5, HOXB2, PIGB, NCCRP1, RGS10, GPR143, THOC7, FOXD2, URB2, SAT2,
LLGL1, TAAR9, PIKFYVE, MRPS7, CLN8, SELENOO, SCGB3A1, DNASE1L3, SUCNR1, TAS2R46, KCNK6, DIPK1A, KLB, KCNK18, PAX7, ZNF704, DYTN, MTERF3, OR10J5, FDX1, GPER1, CCDC174, TCIRG1, SALL4, ZNHIT1,
TGFBR3, PRKAR2A, TRPV6, SLC7A7, OR51S1, ACBD3, FUT9, TYW2, ZNF326, GLIPR2, APOA5, IGSF23, MRM3, ACAD9, ZIC3, ARHGAP29, SPAG4, PIGQ, TM9SF2, PAX8, TMEM252, LY6G6C, KAT5, MVB12B, NOD1,
CAPN7, PSMF1, ZFP1, SDR16C5, SIGLEC9, HMX1, ARHGEF10, RNF168, VWA2, ARL4C, ATRIP, MRPS6, DCUN1D4, KCND1, ING4, USP5, SMARCAL1, GIMAP1-GIMAP5, KLHDC2, FOXO4, SH2D4A, TMCO5A, TRMU, SLC39A6, NICN1,
MFAP5, CNDP2, PAIP2, NYNRIN, POGLUT1, PAX4, ZFAND2B, DNMT3B, FBXO7, SLC34A2, BTNL9, ZNF827, PRKAR1B, HELT, SIT1, LEPROT, TTC33, TLR5, SCOC, TEFM, S1PR3, GPBP1L1, CBY2, FAM90A1, XPNPEP2,
IRAK1BP1, UQCC6, MPP1, ITPR2, ODF1, KCNA7, CPEB3, CCDC42, SNRPD3, EHD4, ATP13A2, HIF1A, CAMTA1, WDR70, LRRC3C, SLC35H1, DYNLT2B, PABPC4L, MGAM, SNX3, MIER3, R3HDML, ARHGEF40, TRIM40, RTL8C,
CTDP1, MSGN1, OCEL1, UBR1, CCDC68, IRAK4, HOXA2, RRM1, CEP164, ITPKB, C2CD4A, TMEM106A, DRG1, PPP2R3C, PUS7, PSMA7, CARNS1, GJA3, SH2D1A, ANGPTL6, HOXB5, AGAP1, NOP58, TMEM208, DNMT3A,
ASTE1, GFUS, MAFK, GOLT1B, HOXC4, HMMR, CMTM2, CECR2, IDO1, PIGO, REN, SHROOM2, LYZL6, MRPL10, ALMS1, FBXW2, OPHN1, MYPOP, BBS2, NKRF, VWCE, SLCO1B3, WFIKKN1, SMU1, CORO6,
DEFB116, PLEKHM2, ORC2, HOXC5, ARRB2, LATS1, SLC4A8, RBPJL, RAB5B, RPL13A, QTRT2, DNAJB14, PKP1, HMGXB3, SMIM23, CCDC47, ZFHX4, POLR2F, NSD1, UHMK1, MRPL19, KCNJ11, SST, IPO8, LRRC8E,
FAM217A, LRRC52, TYW3, TMEM80, AIFM2, FECH, PCSK7, A4GALT, GHSR, NDUFC1, PGP, OSBPL7, SOX11, RAB32, RNF4, COQ3, PHOX2B, ADAMTS14, NFYC, PID1, ADAM9, PTGES3, AEN, SELENOI, ZNF692,
RABGAP1, PTRHD1, SSR2, VEPH1, LIMK2, ZBTB25, SLC27A2, MAP2K7, GNE, PABPC5, PAIP1, VRTN, NXT2, RMDN3, ARHGEF37, ATG3, CCT6A, CLEC1A, ZBTB1, PHF6, SETD1A, CCDC43, MAP3K4, PSMD11, XIAP,
KCNJ13, MIA2, LMX1A, NMRAL1, NAE1, FASN, ZNF618, TMEM43, PKD1L3, KMT5A, IL4R, INTS11, HJURP, TAGLN2, RDH14, BATF2, MOB3C, GATA1, IL36R, GHRH, WDR35, ZYG11A, SPDYA, COL4A6, FBXO11,
BCL6B, ALS2CL, GSDMD, PANK4, KRT73, IL12RB1, NIPAL1, TPD52L2, RPS27A, TRARG1, CREBRF, UNCX, MKRN2OS, SLC9D1, RGS17, HAGHL, TLK2, KRT31, DEPDC5, MSMO1, ADAM7, DSCC1, SMARCA5, LIN52, EIF3K,
FKBP2, ITGAX, LOC728392, USP33, C1orf52, PLXDC1, LASP1, URGCP, SH2D1B, NEK9, AIMP1

Low expression (353):
UHRF1, CXCL12, GIN1, SSR3, TP53RK, FBXW4, EFCAB5, CCNG1, CCNB1, ANXA13, HYAL1, FAM180A, TENM4, TMEM168, RNPC3, REEP3, CENPM, MTMR10, FERMT1, SUCO, TGM4, DNMT3L, PADI6, SPATS2, ARG1,
EMC3, SSX2IP, KMT5C, YIPF5, GBP7, CYP3A5, UBE2H, CUL2, XPO1, KANSL1, ZNF346, WFIKKN2, ABHD17C, APIP, SLC25A35, GAST, MCOLN2, PRR14, SHMT1, COG2, CBX2, MICAL2, VMA22, SLC16A9, SERPINA1,
SNX11, TXNDC11, LLGL2, RPS15, SLC15A2, OXCT1, METTL8, SYTL4, CMSS1, UCP2, ZFP42, SPP2, EEF1G, LRRC18, LECT2, NOP16, SERPINB4, SEC63, ACP2, ALAS1, ABHD16A, PECR, EXOSC7, BSPRY, VMAC,
SNRNP70, SAR1A, RPE, VPS52, RMND1, MIOS, ZBP1, UBE2A, SDHC, POLR1G, SMC5, FOXH1, ARF6, TMBIM6, LYRM2, PHF14, GNPAT, TLCD4, TBCK, TRAFD1, FGFBP3, QPCT, SMPD4, SNX24, COMT,
RTN4RL1, RNF2, CAAP1, C1orf54, NECAP2, ZNF644, NCK2, CDCA3, AUP1, PSMD3, RPAP2, GRAP2, F13B, RBPMS, TDRD3, F2RL1, WDR5, RNASEK, TEX13A, MRPL30, SRPX2, MTIF2, DPAGT1, FANCE, IVNS1ABP,
APOLD1, PSMB8, COL22A1, BPIFB4, CNOT6L, CNOT10, KCNU1, ZNF275, NIPAL2, TLR6, MPG, TMEM154, F3, RHOBTB2, ARAF, TBC1D13, DEGS2, CRY2, CYBB, IFT38, CALHM2, RAB24, CHAC2, PAN3, MLF2,
MED29, PLAC1, TMEM144, PUM1, SNRNP35, AKAP10, MAST3, SGCE, BCL2L10, SDS, ANPEP, RNF8, MND1, COX7A2, EIF4EBP2, PRR12, DCDC2, KATNAL1, SRSF6, CA4, CINP, CARM1, BORCS7, VKORC1, ZNF426,
PHLDA1, MISP, FMO1, WIPF1, C11orf24, CCN4, NUDT1, RIOK2, UBE2T, SAV1, SFSWAP, IFIT1B, TOM1, CTNND1, CDC42EP2, RNF141, PARVG, HRAS, MIOX, AMBN, DYNC1LI1, MRPS16, ZBTB22, TPD52, SMTNL1,
GRHL1, OR4K2, OSGEP, PIP5K1A, RSU1, NEDD8, LSM11, ACCS, RGMB, NEIL3, ATG13, NCKAP1L, HSD17B4, CHSY1, POLR2H, DNAJB11, UQCRC2, HSD3B2, JADE1, GTF2F2, RNF144B, NLRX1, SHTN1, MTFR1L, RARS2,
TARS1, MED27, NRAP, PHF23, LDLRAD3, CORO1A, GMEB1, ECT2, ALDH6A1, SH3BP2, PLEK2, ZSWIM1, NONO, KMT5B, MMADHC, MIMS2, ANTXRL, NCSTN, NME7, KIF4A, SENP3, SH3YL1, ANAPC16, METTL22, APBB1IP,
YME1L1, HINT3, MED7, CCL22, DNAJC4, MPHOSPH6, NXNL1, BCL2L2, NEXN, MYLIP, A3GALT2, DSG1, AP5M1, DGKG, LPAR4, NOX4, SERPINA10, ESM1, RNF180, CCDC77, SLC44A5, HEATR6, TNFRSF17, G3BP1, GPS1,
USP24, SPATA2, ALG3, PRDM9, BTG2, EXOC3, ITM2B, SLC26A11, EIF4ENIF1, ARID1B, RAB27A, CD300E, SP3, TMCC3, GATA5, SELENOK, POGLUT2, IGF2BP1, ALDH18A1, AGXT, RNF169, ACADVL, PHTF2, EIF3M, TWF2,
NSF, NXT1, IL18, ARSK, CD79A, NUDC, GTF3C5, PACSIN1, LRRC3B, TOMM6, RNPEPL1, ARCN1, STAT6, HACL2, CD40, NUDT2, CHCHD6, ITGAV, BROX, ATAD1, ISCA1, KCNK10, SPMAP1, SLC23A1, GSTM5,
ZMAT5, LAP3, EPCIP, GNMT, OR4D6, PKM, ATXN7L1, PRSS23, PHAF1, PRKRIP1, ATP1B1, BDKRB1, RFC3, DLG3, SCARF1, KRAS, FBXO8, MANSC4, FXR2, AMACR, TUBG2, ZNF22, OBP2B, TAGAP, GTF2H1,
SETD4, ENG, RASSF9
